Organism: Homo sapiens
Source: miEAA, NPInter mature

microRNAs (40):
hsa-miR-106a-3p, hsa-miR-202-3p, hsa-miR-542-3p, hsa-miR-338-3p, hsa-miR-577, hsa-miR-1972, hsa-miR-216a-3p, hsa-miR-6893-3p, hsa-miR-486-3p, hsa-miR-223-3p, hsa-miR-384, hsa-miR-433-3p, hsa-miR-135b-5p, hsa-miR-668-3p, hsa-miR-224-5p, hsa-miR-9-5p, hsa-miR-335-3p, hsa-miR-10a-3p, hsa-miR-10b-3p, hsa-miR-4735-5p, hsa-miR-22-3p, hsa-miR-185-3p, hsa-miR-18b-5p, hsa-miR-496, hsa-miR-1306-3p,
hsa-miR-138-1-3p, hsa-miR-874-3p, hsa-miR-33a-3p, hsa-miR-339-5p, hsa-miR-219a-5p, hsa-miR-214-5p, hsa-miR-634, hsa-miR-33b-3p, hsa-miR-4306, hsa-miR-744-3p, hsa-miR-613, hsa-miR-221-3p, hsa-miR-758-3p, hsa-miR-4644, hsa-miR-18a-3p

microRNA set: DANCR
